positive regulation of transcription by RNA polymerase III
Saccharomyces cerevisiae S288C, Gene Ontology annotations

Any process that activates or increases the frequency, rate or extent of transcription mediated by RNA polymerase III.

Identifier: GO:0045945
Synonyms: positive regulation of transcription from Pol III promoter; positive regulation of transcription from RNA polymerase III promoter; up regulation of transcription from RNA polymerase III promoter; up-regulation of transcription from RNA polymerase III promoter; upregulation of transcription from RNA polymerase III promoter
Parent terms: is a regulation of transcription by RNA polymerase III; is a positive regulation of DNA-templated transcription
Regulates: positively regulates transcription by RNA polymerase III
Aspect: biological process
Evidence codes: IBA biological aspect of ancestor; IDA direct assay; IGI genetic interaction; IMP mutant phenotype

Genes annotated directly (4):
- BDP1 (transcription factor TFIIIB subunit BDP1): involved in, IBA
- NAB2 (mRNA-binding protein NAB2): involved in, IDA PMID:26220998
- SCH9 (serine/threonine protein kinase SCH9): involved in, IGI with MAF1 PMID:19684113; IMP PMID:19684113
- SUB1 (chromatin-binding transcription coactivator SUB1): involved in, IDA PMID:19204085; IGI with RPC37 PMID:19204085; IMP PMID:19204085; IDA PMID:19706510; 1 more
